PMC10985190__F4
Homo sapiens, Harmonizome dataset PFOCR Pathway Figure Associations 2024

Communication between tumor cells and nerves facilitates tumor perineural invasion (Pathway Figure Optical Character Recognition, )

Study: PMC10985190
Link: https://pfocr.wikipathways.org/figures/PMC10985190__F4.html
Set type: pathway
Association: protein-pathway associations extracted from figures in published literature
Measurement: association by literature curation

Genes (10):
- PLXND1 (plexin D1)
- CXCL12 (C-X-C motif chemokine ligand 12)
- SLIT2 (slit guidance ligand 2)
- CX3CR1 (C-X3-C motif chemokine receptor 1)
- ROBO3 (roundabout guidance receptor 3)
- CDH1 (cadherin 1)
- CTNNB1 (catenin beta 1)
- CXCR4 (C-X-C motif chemokine receptor 4)
- CX3CL1 (C-X3-C motif chemokine ligand 1)
- SEMA3D (semaphorin 3D)
